Organism: Homo sapiens
Source: miEAA, miRPathDB Reactome mature

microRNAs (18):
- hsa-miR-100-5p
- hsa-miR-130a-3p
- hsa-miR-130b-3p
- hsa-miR-301a-3p
- hsa-miR-301b-3p
- hsa-miR-30c-5p
- hsa-miR-3666
- hsa-miR-4295
- hsa-miR-454-3p
- hsa-miR-4799-5p
- hsa-miR-488-3p
- hsa-miR-6072
- hsa-miR-615-3p
- hsa-miR-651-3p
- hsa-miR-653-5p
- hsa-miR-6716-5p
- hsa-miR-6730-5p
- hsa-miR-6891-3p

microRNA set: Josephin domain DUBs
